# HIPK3

Organism: Homo sapiens
Source: miEAA, NPInter mature

microRNAs (213):
hsa-miR-1-3p, hsa-miR-105-3p, hsa-miR-106a-3p, hsa-miR-106b-3p, hsa-miR-1184, hsa-miR-1207-3p, hsa-miR-1227-3p, hsa-miR-124-3p, hsa-miR-125a-3p, hsa-miR-125b-1-3p, hsa-miR-126-3p, hsa-miR-1267, hsa-miR-127-3p, hsa-miR-1276, hsa-miR-1279, hsa-miR-128-3p, hsa-miR-1284, hsa-miR-1292-5p, hsa-miR-1299, hsa-miR-1301-3p, hsa-miR-130a-3p, hsa-miR-130b-3p, hsa-miR-135a-5p, hsa-miR-135b-3p, hsa-miR-146a-3p,
hsa-miR-146b-3p, hsa-miR-148a-3p, hsa-miR-148b-3p, hsa-miR-152-3p, hsa-miR-154-3p, hsa-miR-15a-3p, hsa-miR-15b-3p, hsa-miR-16-1-3p, hsa-miR-16-2-3p, hsa-miR-17-3p, hsa-miR-181a-3p, hsa-miR-181b-5p, hsa-miR-181c-3p, hsa-miR-181d-5p, hsa-miR-182-3p, hsa-miR-183-3p, hsa-miR-186-3p, hsa-miR-195-3p, hsa-miR-196a-3p, hsa-miR-196b-3p, hsa-miR-200b-3p, hsa-miR-200c-3p, hsa-miR-203a-3p, hsa-miR-2053, hsa-miR-2054,
hsa-miR-206, hsa-miR-20a-3p, hsa-miR-20b-3p, hsa-miR-21-3p, hsa-miR-2113, hsa-miR-216a-3p, hsa-miR-216b-5p, hsa-miR-221-3p, hsa-miR-222-3p, hsa-miR-224-3p, hsa-miR-2276-3p, hsa-miR-2278, hsa-miR-23a-3p, hsa-miR-23b-3p, hsa-miR-23c, hsa-miR-25-3p, hsa-miR-27a-3p, hsa-miR-27b-3p, hsa-miR-2909, hsa-miR-297, hsa-miR-299-3p, hsa-miR-301a-3p, hsa-miR-301b-3p, hsa-miR-302c-3p, hsa-miR-302f,
hsa-miR-3115, hsa-miR-3120-3p, hsa-miR-3128, hsa-miR-3130-3p, hsa-miR-3133, hsa-miR-3143, hsa-miR-3145-3p, hsa-miR-3149, hsa-miR-3160-3p, hsa-miR-3174, hsa-miR-32-3p, hsa-miR-320a-3p, hsa-miR-320b, hsa-miR-320c, hsa-miR-320d, hsa-miR-323a-3p, hsa-miR-323b-3p, hsa-miR-324-3p, hsa-miR-326, hsa-miR-329-3p, hsa-miR-330-3p, hsa-miR-331-3p, hsa-miR-335-3p, hsa-miR-338-3p, hsa-miR-33a-3p,
hsa-miR-346, hsa-miR-34b-3p, hsa-miR-34c-3p, hsa-miR-362-3p, hsa-miR-363-3p, hsa-miR-3666, hsa-miR-367-3p, hsa-miR-3681-3p, hsa-miR-369-3p, hsa-miR-371a-3p, hsa-miR-373-3p, hsa-miR-374c-5p, hsa-miR-377-3p, hsa-miR-380-3p, hsa-miR-382-3p, hsa-miR-409-3p, hsa-miR-412-3p, hsa-miR-424-3p, hsa-miR-4251, hsa-miR-4254, hsa-miR-4256, hsa-miR-4262, hsa-miR-4269, hsa-miR-4272, hsa-miR-429,
hsa-miR-4295, hsa-miR-4307, hsa-miR-4319, hsa-miR-4324, hsa-miR-4328, hsa-miR-4329, hsa-miR-433-3p, hsa-miR-450b-3p, hsa-miR-452-3p, hsa-miR-454-3p, hsa-miR-455-3p, hsa-miR-487a-3p, hsa-miR-489-3p, hsa-miR-493-3p, hsa-miR-497-3p, hsa-miR-499a-3p, hsa-miR-500a-3p, hsa-miR-501-3p, hsa-miR-502-3p, hsa-miR-506-3p, hsa-miR-507, hsa-miR-513a-3p, hsa-miR-513b-5p, hsa-miR-516b-3p, hsa-miR-518a-3p,
hsa-miR-518c-3p, hsa-miR-519d-3p, hsa-miR-520g-3p, hsa-miR-520h, hsa-miR-524-3p, hsa-miR-525-3p, hsa-miR-526b-3p, hsa-miR-527, hsa-miR-542-3p, hsa-miR-543, hsa-miR-544a, hsa-miR-548b-3p, hsa-miR-548c-3p, hsa-miR-548d-3p, hsa-miR-548n, hsa-miR-548o-3p, hsa-miR-548p, hsa-miR-548t-5p, hsa-miR-551a, hsa-miR-551b-3p, hsa-miR-553, hsa-miR-555, hsa-miR-557, hsa-miR-578, hsa-miR-579-3p,
hsa-miR-581, hsa-miR-589-3p, hsa-miR-590-3p, hsa-miR-591, hsa-miR-593-3p, hsa-miR-599, hsa-miR-602, hsa-miR-605-5p, hsa-miR-607, hsa-miR-613, hsa-miR-616-3p, hsa-miR-624-3p, hsa-miR-641, hsa-miR-643, hsa-miR-645, hsa-miR-646, hsa-miR-655-3p, hsa-miR-663b, hsa-miR-664a-3p, hsa-miR-675-3p, hsa-miR-6838-5p, hsa-miR-711, hsa-miR-7153-5p, hsa-miR-744-3p, hsa-miR-758-3p,
hsa-miR-873-5p, hsa-miR-887-3p, hsa-miR-888-3p, hsa-miR-889-3p, hsa-miR-9-3p, hsa-miR-921, hsa-miR-92a-1-5p, hsa-miR-92b-3p, hsa-miR-93-3p, hsa-miR-934, hsa-miR-96-3p, hsa-miR-99a-3p, hsa-miR-99b-3p
